MZB1 (Homo sapiens): relations recorded in curated interaction databases

MZB1 interacts with CASP2 (HPRD) [PMID 11350957]; CASP9 (HPRD) [PMID 11350957]; FUNDC2 (BioGRID) [PMID 33961781]; KLHL13 (BioGRID) [PMID 33961781]; KLHL22 (BioGRID) [PMID 33961781]; KLHL26 (BioGRID) [PMID 33961781]; KLHL9 (BioGRID) [PMID 33961781]; MAPK6 (IntAct/BioGRID) [PMID 21900206]; PIGH (BioGRID) [PMID 33961781]; SLC31A1 (BioGRID) [PMID 33961781]; TSG101 (IntAct/BioGRID) [PMID 32296183]; ZNF747 (IntAct/BioGRID) [PMID 28514442, 33961781].